Organism: Homo sapiens
Source: Harmonizome dataset Pathway Commons Protein-Protein Interactions
Set type: interacting protein
Association: protein-protein associations from low-throughput or high-throughput protein-protein interaction data
Measurement: association by data aggregation

Genes (182):
ACLY, ALB, ALYREF, APP, AQR, C19orf53, C1QBP, CAPRIN1, CAPZB, CDC37, CELF2, CIRBP, CRADD, CSDE1, CTSB, CWF19L1, DARS1, DAZAP1, DBR1, DDX1, DDX5, DDX6, DECR1, DECR2, DHRS2,
DHX9, DMWD, DUS3L, EHHADH, ELAVL1, EMG1, EPRS1, ERI1, F7, FBL, FLNA, FTSJ1, FUS, G3BP1, G3BP2, GALK1, GAPDH, GFAP, GSTK1, H1-10, HBB, HDLBP, HNRNPA0, HNRNPA1, HNRNPA2B1,
HNRNPA3, HNRNPAB, HNRNPD, HNRNPDL, HNRNPH1, HNRNPK, HNRNPL, HNRNPLL, HNRNPR, HNRNPU, HSCB, HSD17B8, HSDL2, HSPA8, HSPB1, IDH3A, IGF2BP1, IGF2BP2, IGF2BP3, ILF2, ILF3, ISY1, KHDRBS1, KHSRP, LRPPRC,
LYZ, MARK2, MPO, NDUFA5, NDUFS2, NONO, NPEPPS, NUCLEOLIN, NUP155, NXF1, OAT, P4HA2, PABPN1, PCBP1, PCBP2, PCBP3, PECR, PFKP, PHLPP1, POLDIP3, POLRMT, PRKDC, PTRH2, QKI, RBM14,
RBM3, RBM39, RBM42, RBMX, RNMT, RPA1, RPL17, RPL23, RPL23A, RPL24, RPL27A, RPL31, RPL35, RPL36A, RPL38, RPL4, RPL8, RPS10, RPS11, RPS13, RPS14, RPS15A, RPS17, RPS18, RPS2,
RPS23, RPS24, RPS25, RPS26, RPS28, RPS29, RPS3, RPS3A, RPS4X, RPS4Y1, RPS6, RPS7, RPS8, RPS9, RTCA, RTCB, RTRAF, S100A8, SARS2, SCRIB, SDF2, SF1, SFPQ, SLIRP, SND1,
SNRPA1, SRM, SRP14, SRP9, SRSF3, SRSF7, SSB, SSBP1, STRAP, SUCLG2, SYNCRIP, TRA2A, TRA2B, TRAF6, TRMT2A, TSLIG2, TSLIG3A, TSLIG3B, TSNAX, UBC, USP10, USP12, USP46, VARS1, WDR48,
XAB2, XRCC5, XRCC6, XRN2, YBX1, YWHAH, ZC3HAV1

Gene set: DCXR
dicarbonyl/L-xylulose reductase. The protein encoded by this gene acts as a homotetramer to catalyze diacetyl reductase and L-xylulose reductase reactions. The encoded protein may play a role in the uronate cycle of glucose metabolism and in the cellular osmoregulation in the proximal renal tubules. Defects in this gene are a cause of pentosuria. Two transcript variants encoding different isoforms have been found for this gene.[provided by RefSeq, Aug 2010] (NCBI Entrez Gene Database, 51181)
Link: http://www.ncbi.nlm.nih.gov/gene/51181
